Organism: Homo sapiens
Source: Harmonizome dataset Pathway Commons Protein-Protein Interactions
Set type: interacting protein
Association: protein-protein associations from low-throughput or high-throughput protein-protein interaction data
Measurement: association by data aggregation

Genes (123):
- NUP62 (nucleoporin 62)
- JUP (junction plakoglobin)
- WDR43 (WD repeat domain 43)
- POLA1 (DNA polymerase alpha 1, catalytic subunit)
- ZC3H18 (zinc finger CCCH-type containing 18)
- FAF1 (Fas associated factor 1)
- LMNB2 (lamin B2)
- AGGF1 (angiogenic factor with G-patch and FHA domains 1)
- MCM4 (minichromosome maintenance complex component 4)
- COPS6 (COP9 signalosome subunit 6)
- NUP93 (nucleoporin 93)
- PKP3 (plakophilin 3)
- PRIM2 (DNA primase subunit 2)
- SMU1 (SMU1 DNA replication regulator and spliceosomal factor)
- GTF3C2 (general transcription factor IIIC subunit 2)
- MCM6 (minichromosome maintenance complex component 6)
- PKP2 (plakophilin 2)
- DYRK1B (dual specificity tyrosine phosphorylation regulated kinase 1B)
- MCM2 (minichromosome maintenance complex component 2)
- CAMK2G (calcium/calmodulin dependent protein kinase II gamma)
- CHM (CHM Rab escort protein)
- ST6GAL2 (ST6 beta-galactoside alpha-2,6-sialyltransferase 2)
- CS (citrate synthase)
- WDR75 (WD repeat domain 75)
- LMNA (lamin A/C)
- BCLAF1 (BCL2 associated transcription factor 1)
- CTNNB1 (catenin beta 1)
- WDR26 (WD repeat domain 26)
- SDAD1 (SDA1 domain containing 1)
- MCM7 (minichromosome maintenance complex component 7)
- LAD1 (ladinin 1)
- CTTN (cortactin)
- LYN (LYN proto-oncogene, Src family tyrosine kinase)
- SF3A1 (splicing factor 3a subunit 1)
- PRPF3 (pre-mRNA processing factor 3)
- NOP2 (NOP2 nucleolar protein)
- PRKD3 (protein kinase D3)
- RBM14 (RNA binding motif protein 14)
- ARHGEF7 (Rho guanine nucleotide exchange factor 7)
- SNW1 (SNW domain containing 1)
- ALG3 (ALG3 alpha-1,3- mannosyltransferase)
- RAE1 (ribonucleic acid export 1)
- POLR3H (RNA polymerase III subunit H)
- POLA2 (DNA polymerase alpha 2, accessory subunit)
- HSP90B1 (heat shock protein 90 beta family member 1)
- MAGED4 (MAGE family member D4)
- MPST (mercaptopyruvate sulfurtransferase)
- ILF3 (interleukin enhancer binding factor 3)
- MATR3 (matrin 3)
- ATE1 (arginyltransferase 1)
- UFD1 (ubiquitin recognition factor in ER associated degradation 1)
- RSRC2 (arginine and serine rich coiled-coil 2)
- POLR3B (RNA polymerase III subunit B)
- CTNND1 (catenin delta 1)
- DDX3X (DEAD-box helicase 3 X-linked)
- HSP90AB1 (heat shock protein 90 alpha family class B member 1)
- COPS8 (COP9 signalosome subunit 8)
- ARMC8 (armadillo repeat containing 8)
- LMNB1 (lamin B1)
- SIPA1L1 (signal induced proliferation associated 1 like 1)
- DDX21 (DExD-box helicase 21)
- NUP214 (nucleoporin 214)
- TJP2 (tight junction protein 2)
- JCAD (junctional cadherin 5 associated)
- USP39 (ubiquitin specific peptidase 39)
- THRAP3 (thyroid hormone receptor associated protein 3)
- PRIM1 (DNA primase subunit 1)
- XRN2 (5'-3' exoribonuclease 2)
- AHNAK (AHNAK nucleoprotein)
- HACD3 (3-hydroxyacyl-CoA dehydratase 3)
- DDX51 (DEAD-box helicase 51)
- IQSEC1 (IQ motif and Sec7 domain ArfGEF 1)
- MYCBP2 (MYC binding protein 2)
- PRKCD (protein kinase C delta)
- SART1 (spliceosome associated factor 1, recruiter of U4/U6.U5 tri-snRNP)
- PPAN (peter pan homolog)
- GFPT1 (glutamine--fructose-6-phosphate transaminase 1)
- ZNF185 (zinc finger protein 185 with LIM domain)
- NUP98 (nucleoporin 98 and 96 precursor)
- DKC1 (dyskerin pseudouridine synthase 1)
- BUD13 (BUD13 spliceosome associated protein)
- RGS7 (regulator of G protein signaling 7)
- TJP1 (tight junction protein 1)
- ARHGEF6 (Rac/Cdc42 guanine nucleotide exchange factor 6)
- ABLIM3 (actin binding LIM protein family member 3)
- MARVELD2 (MARVEL domain containing 2)
- PLEC (plectin)
- MYO1C (myosin IC)
- POLR3E (RNA polymerase III subunit E)
- HSP90AA1 (heat shock protein 90 alpha family class A member 1)
- MAP1B (microtubule associated protein 1B)
- RBM8A (RNA binding motif protein 8A)
- LZTS2 (leucine zipper tumor suppressor 2)
- LIMA1 (LIM domain and actin binding 1)
- LARP7 (La ribonucleoprotein 7, transcriptional regulator)
- CILK1 (ciliogenesis associated kinase 1)
- NUP42 (nucleoporin 42)
- FIP1L1 (factor interacting with PAPOLA and CPSF1)
- SF3A3 (splicing factor 3a subunit 3)
- DDX19B (DEAD-box helicase 19B)
- POLR3A (RNA polymerase III subunit A)
- TTC7A (tetratricopeptide repeat domain 7A)
- CTNNA1 (catenin alpha 1)
- WDR59 (WD repeat domain 59)
- PRKD2 (protein kinase D2)
- PPP1R12A (protein phosphatase 1 regulatory subunit 12A)
- UTP18 (UTP18 small subunit processome component)
- SF3A2 (splicing factor 3a subunit 2)
- PABIR2 (PABIR family member 2)
- WDR24 (WD repeat domain 24)
- LSR (lipolysis stimulated lipoprotein receptor)
- NUP88 (nucleoporin 88)
- UBC (ubiquitin C)
- DTX3L (deltex E3 ubiquitin ligase 3L)
- SNTB2 (syntrophin beta 2)
- ADD3 (adducin 3)
- NOP56 (NOP56 ribonucleoprotein)
- EXOSC9 (exosome component 9)
- SEH1L (SEH1 like nucleoporin)
- STT3B (STT3 oligosaccharyltransferase complex catalytic subunit B)
- RBM39 (RNA binding motif protein 39)
- HECW2 (HECT, C2 and WW domain containing E3 ubiquitin protein ligase 2)
- NUP188 (nucleoporin 188)

Set: MIOS
missing oocyte, meiosis regulator, homolog (Drosophila).  (NCBI Entrez Gene Database, 54468)
Link: http://www.ncbi.nlm.nih.gov/gene/54468
